Disease: gingival fibromatosis
Species: Danio rerio
Database: Alliance of Genome Resources disease annotations
Description: A gingival overgrowth characterized by benign, slowly progressive, nonhemorrhagic, fibrous enlargement of the oral masticatory mucosa.
Identifier: DOID:0060466
Synonyms: fibromatosis gingivae; gingival fibromatoses; hereditary gingival fibromatosis; hereditary gingival hyperplasia
Parent terms: is a gingival overgrowth; is a Mouth Abnormalities
Child terms with annotated genes: gingival fibromatosis 1 (1); gingival fibromatosis 5 (1)
Evidence codes: IEA electronic annotation

Associated genes (1):
- sos1 (son of sevenless homolog 1 (Drosophila)): implicated via orthology, IEA based on SOS1 (Hsa)

Further genes annotated to more specific terms (1):
rest
